Disease: anterior segment dysgenesis 4
Species: Drosophila melanogaster
Database: Alliance of Genome Resources disease annotations
Description: An anterior segment dysgenesis that has material basis in heterozygous mutation in the PITX2 gene on chromosome 4q25.
Identifier: DOID:0080609
Synonyms: ASGD4; IHGA; IRID 2; IRID2; iridogoniodysgenesis type 2; iris hypoplasia with early onset glaucoma, autosomal dominant
Parent terms: is a autosomal dominant disease; is a anterior segment dysgenesis; is a glaucoma; is a Tooth Abnormalities
Evidence codes: IEA electronic annotation

Associated genes (1):
- Ptx1 (Ptx1): implicated via orthology, IEA based on PITX2 (Hsa)
